Organism: Mus musculus
Source: miEAA, NPInter mature

microRNAs (8):
mmu-miR-221-3p, mmu-miR-29b-3p, mmu-miR-29a-3p, mmu-miR-26a-5p, mmu-miR-26b-3p, mmu-miR-29c-3p, mmu-miR-222-3p, mmu-miR-1928

microRNA set: Ppp1r15b
